KLHL1 (Homo sapiens): relations recorded in curated interaction databases

KLHL1 interacts with ACTA2 (BioGRID) [PMID 16982692]; ARHGEF7 (BioGRID) [PMID 33961781]; BMPR1B (BIND/HPRD) [PMID 15761153]; CACNA1A (BioGRID) [PMID 17289272]; CACNA1H (BioGRID) [PMID 20147652]; CACYBP (IntAct) [PMID 25036637]; CUL3 (IntAct/BioGRID) [PMID 30190310, 34878901]; FKBP5 (IntAct) [PMID 25036637]; GIT1 (BioGRID) [PMID 33961781]; HSP90AA1 (IntAct/BioGRID) [PMID 22939624, 25036637]; HSP90AB1 (IntAct) [PMID 22939624]; KLHL4 (IntAct) [PMID 30190310]; KLHL5 (IntAct/BioGRID) [PMID 30190310, 33961781]; MISP (BioGRID) [PMID 33961781]; NEK4 (IntAct/BioGRID) [PMID 25798074]; NUDCD2 (IntAct) [PMID 25036637]; NUDCD3 (IntAct/BioGRID) [PMID 25036637, 33961781]; RNASEH2A (BioGRID) [PMID 33961781]; SNX1 (BioGRID) [PMID 33961781]; SNX2 (BioGRID) [PMID 33961781]; SNX6 (BioGRID) [PMID 33961781]; SOX9 (BioGRID) [PMID 33173725]; SUGT1 (IntAct) [PMID 25036637]; TGFBR1 (BIND/HPRD) [PMID 15761153]; VHL (IntAct) [PMID 32814053].
KLHL1 is in a complex with CUL3 (IntAct) [PMID 14681455, 24959344, 29249570, 35580799]; RBX1 (IntAct) [PMID 14681455, 24959344, 29249570, 35580799].